purine nucleobase transport
Aspergillus nidulans FGSC A4, Gene Ontology annotations

The directed movement of purine bases, one of the two classes of nitrogen-containing ring compounds found in DNA and RNA, into, out of or within a cell, or between cells, by means of some agent such as a transporter or pore.

Identifier: GO:0006863
Synonyms: purine base transmembrane transport; purine base transport
Parent terms: is a nucleobase transport
Child terms with annotated genes: adenine transport (1); guanine transport (1); hypoxanthine transport (1); xanthine transport (2); purine nucleobase transmembrane transport (2)
Aspect: biological process
Evidence codes: IDA direct assay; IGI genetic interaction; IMP mutant phenotype

Genes annotated directly (3):
- fcyB: acts upstream of or within, IDA PMID:18384518
- uapC: acts upstream of or within, IGI with AspGD:ASPL0000004721, AspGD:ASPL0000029752 PMID:7721763; IMP PMID:7721763
- azgA (protein azgA): acts upstream of or within, IMP PMID:14597637

Further genes annotated to more specific terms (1):
uapA
